Organism: Homo sapiens
Source: Enrichr library Rare Diseases GeneRIF ARCHS4 Predictions
Set type: genes associated with a disease
Resource: https://www.ncbi.nlm.nih.gov/gene/about-generif

Genes (200):
ABCD1 ACOD1 ACP2 ACP5 ACSL1 ADAMDEC1 ADAP2 ADORA2A ADPRH AMPD3 ANPEP ARHGAP31 ATP13A3 BCL2A1 BCL3 C1QA C1QC C3AR1 CAPG CASP5 CCL2 CCL3L3 CCR1 CCR5 CCRL2
CD14 CD163 CD274 CD4 CD40 CD68 CD83 CD84 CD86 CEBPB CH507-9B2.1 CMKLR1 COXFA4L3 CREG1 CSF1R CTSB CTSD CTSH CTSL CTSZ CXCL16 CXCL2 CXCL3 CYP27A1 DHX58
DRAM1 DUSP5 EHD1 EHD4 EMILIN2 FCGRT FLVCR2 FNIP2 FOLR2 FPR3 FTH1 FTL FUCA1 GM2A GNS GPR132 GPR84 GRAMD1A GRN HCK HELZ2 HEXB HLA-DMB HLA-DPB1 HLA-DRA
HLA-DRB1 HLA-DRB3 ICAM1 IER3 IFI30 IFI35 IFIH1 IFNGR2 IL10 IL10RA IL15RA IL1B IL1RN IL27 IRAK2 IRF5 KCNN4 KMO LACTB LAMP1 LAP3 LGALS9 LGMN LHFPL2 LILRB1
LILRB2 LILRB4 LILRB5 LY96 MAN2B1 MAP3K8 METRNL MGAT1 MMP19 MMP9 MOB3C MS4A4A MS4A7 MSC MSR1 MVP MYO9B NEURL3 NFKB1 NFKB2 NFKBIE NINJ1 NIPAL4 NPC2 NPL
NR1H3 OASL OSCAR OSGIN1 PARP12 PFKFB3 PIK3AP1 PIK3R5 PILRA PIM3 PKD2L1 PLA2G7 PLAUR PLEK PLEKHO1 PLEKHO2 PML PSAP PTGS2 PTPN1 RAB20 RAB7B RASSF4 RELB RNASE1
RNF19B SBNO2 SERPINB2 SIGLEC1 SIGLEC9 SIRPA SLAMF1 SLAMF7 SLAMF8 SLC15A3 SLC2A6 SLC43A2 SLC49A3 SLC7A7 SLCO2B1 SOCS1 SOCS3 SOD2 SPHK1 SPSB1 SQOR SRC STAB1 STX11 TAP1
TFEC TICAM1 TMBIM1 TMEM127 TMEM51 TNF TNFAIP2 TNFAIP8 TNFRSF14 TNFRSF1B TNFSF9 TNIP1 TNIP3 TNS3 TOM1 TRAF1 TREM2 TSPAN33 TYMP TYROBP UNC93B1 USP12 VSIG4 ZC3H12A ZNFX1

Set: Nephrotic syndrome idiopathic steroid-resistant
